Organism: Schizosaccharomyces pombe
Source: PomBase single-locus phenotype annotations

Genes whose perturbation gives this phenotype (1):
- clr4 (histone lysine H3-K9 methyltransferase (Suv39) Clr4): clr4delta (deletion, Chromatin immunoprecipitation experiment) PMID:39747188

Phenotype: increased spatial extent of protein localization to heterochromatin
A cell phenotype observed in the vegetative growth phase of the life cycle in which a protein localizes to heterochromatin over a different spatial extent than normal. The protein may localize to a larger or smaller region than normal, or its localization may be shifted along the length of the chromosome.
Identifier: FYPO:0008423
Parent terms: is a altered spatial extent of protein localization to chromatin
